Organism: Homo sapiens
Source: MSigDB 2026.2.Hs, GO biological process

Members (82):
- KHSRP (KH-type splicing regulatory protein)
- ZC3H12A (zinc finger CCCH-type containing 12A)
- MTARC1 (mitochondrial amidoxime reducing component 1)
- TLR4 (toll like receptor 4)
- PPARA (peroxisome proliferator activated receptor alpha)
- NPY (neuropeptide Y)
- SPR (sepiapterin reductase)
- ZDHHC21 (zDHHC palmitoyltransferase 21)
- CHRNA7 (cholinergic receptor nicotinic alpha 7 subunit)
- ARG2 (arginase 2)
- SOD3 (superoxide dismutase 3)
- KLF4 (KLF transcription factor 4)
- CD47 (CD47 molecule)
- GCHFR (GTP cyclohydrolase I feedback regulator)
- NOS1 (nitric oxide synthase 1)
- SIGMAR1 (sigma receptor chaperone 1)
- CYGB (cytoglobin)
- HSP90AA1 (heat shock protein 90 alpha family class A member 1)
- NOSIP (nitric oxide synthase interacting protein)
- NQO1 (NAD(P)H quinone dehydrogenase 1)
- ATP2B4 (ATPase plasma membrane Ca2+ transporting 4)
- CLU (clusterin)
- KLF2 (KLF transcription factor 2)
- MIR199A1 (microRNA 199a-1)
- TNF (tumor necrosis factor)
- PKD2 (polycystin 2, transient receptor potential cation channel)
- CHRNA9 (cholinergic receptor nicotinic alpha 9 subunit)
- AGXT2 (alanine--glyoxylate aminotransferase 2)
- NOS1AP (nitric oxide synthase 1 adaptor protein)
- NOS2 (nitric oxide synthase 2)
- CD36 (CD36 molecule (CD36 blood group))
- ITGB2 (integrin subunit beta 2)
- HBB (hemoglobin subunit beta)
- PRDX5 (peroxiredoxin 5)
- NOS3 (nitric oxide synthase 3)
- CYP1A1 (cytochrome P450 family 1 subfamily A member 1)
- PIK3CB (phosphatidylinositol-4,5-bisphosphate 3-kinase catalytic subunit beta)
- EDN1 (endothelin 1)
- DDAH2 (DDAH family member 2, ADMA-independent)
- MIR92A1 (microRNA 92a-1)
- JAK2 (Janus kinase 2)
- IL10 (interleukin 10)
- POR (cytochrome p450 oxidoreductase)
- HSP90AB1 (heat shock protein 90 alpha family class B member 1)
- MTARC2 (mitochondrial amidoxime reducing component 2)
- GLA (galactosidase alpha)
- CX3CR1 (C-X3-C motif chemokine receptor 1)
- PTGS2 (prostaglandin-endoperoxide synthase 2)
- ESR1 (estrogen receptor 1)
- CYB5B (cytochrome b5 type B)
- CLEC7A (C-type lectin domain containing 7A)
- APOE (apolipoprotein E)
- CAV1 (caveolin 1)
- CPS1 (carbamoyl-phosphate synthase 1)
- P2RX4 (purinergic receptor P2X 4)
- GCH1 (GTP cyclohydrolase 1)
- ROCK2 (Rho associated coiled-coil containing protein kinase 2)
- IL1B (interleukin 1 beta)
- SMAD3 (SMAD family member 3)
- MIR99B (microRNA 99b)
- ASS1 (argininosuccinate synthase 1)
- MIR181A2 (microRNA 181a-2)
- SELENOS (selenoprotein S)
- ASL (argininosuccinate lyase)
- AKT1 (AKT serine/threonine kinase 1)
- NFATC3 (nuclear factor of activated T cells 3)
- PTGIS (prostaglandin I2 synthase)
- CYB5R3 (cytochrome b5 reductase 3)
- TSPO (translocator protein)
- RAC1 (Rac family small GTPase 1)
- INSR (insulin receptor)
- MIR181B1 (microRNA 181b-1)
- SIRPA (signal regulatory protein alpha)
- CYP1B1 (cytochrome P450 family 1 subfamily B member 1)
- TLR6 (toll like receptor 6)
- ADNP (activity dependent neuroprotector homeobox)
- DDAH1 (dimethylarginine dimethylaminohydrolase 1)
- APP (amyloid beta precursor protein)
- SLC7A6 (solute carrier family 7 member 6)
- OPRM1 (opioid receptor mu 1)
- IFNG (interferon gamma)
- AOX1 (aldehyde oxidase 1)

Gene set: GOBP_REACTIVE_NITROGEN_SPECIES_METABOLIC_PROCESS
reactive nitrogen species metabolic process
Exact source: GO:2001057
